# PMC4029819-pone.0098069.s004.xlsx-SAM FOXA1 H Vs FOXA1 l-Table S3 SAM Analysis Of FOXA1 High Versus FOXA1 Low Cases FDR 0 01 FOXA1

Organism: Homo sapiens
Source: Enrichr library Rummagene transcription factors
Set type: gene sets mined from supplementary tables of open-access papers
Resource: https://rummagene.com/

Genes (350):
ZDHHC24, MTMR1, MCM5, LNX1, G3BP1, H4C4, COX18, YAP1, PTPRF, RANBP2, KAT6A, KIR3DL2, NOCT, HSP90AA1, PDZD8, KLHL36, GUF1, ELMO2, TPP2, BTN2A1, GFER, PRSS23, KIF21A, H4C9, CCDC80,
CNTLN, MAPK14, ZNF91, POLR2A, KIR2DL2, SERINC3, DUSP22, LARP7, LCE1C, KRT18, H4C12, UBAP1, KIR2DS4, KIR2DP1, ESS2, SSX3, SCAND1, CEP43, SMIM3, ZNF280B, PSPC1, KIR2DS3, FEN1, LYRM2, KLHL15,
SSX2B, H4C14, PLA2G4B, NDUFS8, PALM2AKAP2, CNOT4, AMOTL1, EEF1A1P5, PTMA, HSP90AA4P, RHO, FZR1, CES2, GOSR2, SMIM11, TMEM11, FASTKD4, PFDN1, H1-5, BRI3BP, GOLM2, SURF2, NUDT8, METTL15, RPL23A,
H4C6, PHIP, CHTOP, H4C8, TPT1P8, UFL1, SSX1, SREK1IP1, ANKRD2, TEDC1, DDX3X, RANBP3, BTN2A2, NDUFA2, H4C3, CALCOCO1, EIF2AK3, DIAPH3, MRPL23, ODF2L, NRSN2, NUP50, DHRS13, AGGF1, HEBP1,
KIR2DS2, SETDB2, SCAMP4, SLF1, WDR90, PGS1, HPS1, AGPAT3, NACC1, GMPPB, ACAA2, COQ9, ATXN7L1, NDUFV3, ATP11B, KIR2DL5B, RPS2, CDC40, H4C15, POLA1, SYNCRIP, ZNF512, PSME3, KIR3DS1, LCE1E,
RPS3, ZNF12, CACYBP, ACTR10, NEK4, OGDH, HRAS, SPATA33, ENTPD5, PRADC1, KIR2DS5, POLD3, RNF170, RAB1B, UTP14C, PYCR3, TIPIN, AXL, KIF1B, MIER1, SETD2, CEP295, OSBP, GINS3, HMCN2,
PBX2, DDX51, MIPOL1, ABCB8, H4C11, MDM2, CCDC25, LRGUK, CDT1, EXOSC8, USP12, MMS22L, CEP57L1, ARL6IP1, LPP, ZBED3, SSX2, MRPL30, DYNC1I2, COPS8, VEZT, MANBAL, PELO, JMJD7-PLA2G4B, FANCI,
TM2D1, KIR2DL4, WDR1, RP9, MAP7D1, TCEA1, FTMT, ZNF107, NF2, MRPL57, ANKRD11, CALR3, ALG12, SOCS5, ASCC2, TSC22D3, RCAN3, CWC15, PLAAT5, ZC3H3, H4C13, PRKAR1A, EXOSC9, H4C2, KIR3DP1,
KIR3DL1, MBD1, EEF1A1, TMEM97, ZNF99, VAMP3, ACAD9, PLD1, BRK1, H4C1, NDUFB1, H4C16, XAB2, CERK, MAP9, DDX24, ADAMTS13, MBD3, SSX9P, MXRA7, RALA, DRD2, METTL15P1, GNPTAB, METTL3,
SGTA, ZMAT2, RPS26P11, LSM14B, ZMIZ2, RAB1C, PJA1, TERF1, H2AC21, YJU2, CSNK1G2, HMGB1, NPAT, POLDIP2, ARL8A, LCE1B, BTN2A3P, COX17, SRRM1, KDELR1, FIGNL1, CRACR2B, RPS26, PSMG3, NSD3,
NUP107, SSX7, H4C5, IFT54, KIAA0513, CRTAP, TWSG1, NOC4L, VPS26C, SSX6P, TMEM45A, BFAR, FUNDC2, TMBIM1, VAV3, WWOX, TPT1, SCAF8, TPM1, SSX4, SPATA32, PTPN11, H1-3, NCAPH2, PAXX,
TRMT2A, SNCA, EP400, ARHGEF15, ITGB1, WASF2, RAP1GAP2, PRMT7, KIR2DL3, KLHL5, TRIM37, KIR3DL3, ANKRD54, UTP14A, IPO8, ELAC2, ATP5F1D, IRAK1BP1, SSX8P, PEX26, CASP8, SUCLA2, NDUFS7, LUZP1, TMED10,
RFX7, BECN1, VPS37B, GOLGA4, ARHGAP11A, GNAO1, NDUFAF2, STX4, KIR2DS1, SON, CENPU, TMEM160, KIR2DL5A, RHBDD3, TGFBR2, FEZ2, MPDZ, CIZ1, ZNF208, SMN1, CCDC88C, SMN2, H2AC20, TBL1XR1, ARSK,
EFCAB11, ARNT, CLIC4, LRRC45, EWSR1, ANKRD17, SSX5, SRP19, PRMT2, FAM174C, CNOT10, RFC1, KIR2DL1, KCTD10, TMX2, SSX4B, PPME1, BRIP1, POLR3B, FOXK1, TRIM26, ZNF729, PALS1, HACD2, DNAJB4

Study: PMC4029819
